# mmu-miR-802-5p

Organism: Mus musculus
Source: DIANA-TarBase v9

Targets supported by HITS-CLIP (77):
Sptlc1 Mecom Gstm4 Ppp1r15b Gulo Asph Hspd1 Gapvd1 Tmed9 Slc24a3 Lrpprc Acad11 Psmd5 R3hdm1 Clpx Gclc Rrm2 Zfp521 Zbtb41 Canx Pros1 Jmjd1c Mfn2 Cept1 Hypk
Ube2b Rapgef4 Apob Eny2 Tex264 Pitpna Rangap1 Tbc1d7 Serpina3k Pds5a Kidins220 Dld Selenoo Pus10 Aimp1 Ugdh Cct4 Atg4b Xpot Pnpla6 Ahnak Pipox Eif2d Nbas Vrk2
Cad Actb Tox4 Cemip2 Gpc4 Serpinf1 Copb2 Stx6 Ptch1 Prox1 Ep400 Qki Cenpf Dop1a Kmt2a Itch Pdcd4 Mbnl2 Fam98a Hipk1 Nucks1 Eif4a2 Nfxl1 Aldh1a1 Lrrc28
Mrtfb Sod2
